Dishevelled binding antagonist of beta catenin family (DACT)
Homo sapiens, HGNC gene groups

References: PMID:21718540.

Identifier: HGNC group 2033

Members (3):
- DACT1 (dishevelled binding antagonist of beta catenin 1)
- DACT3 (dishevelled binding antagonist of beta catenin 3)
- DACT2 (dishevelled binding antagonist of beta catenin 2)
